# night blindness

Organism: Homo sapiens
Source: Rat Genome Database disease ontology annotations
Evidence codes: EXP inferred from experiment; IAGP association of genotype and phenotype

A retinal disease that is characterized by difficulty or the inability to see in relatively low light.

Genes annotated directly (18):
- CHM (CHM Rab escort protein): IAGP from ClinVar PMID:25741868
- FBN1 (fibrillin 1): IAGP from ClinVar PMID:17657824
- FDXR (ferredoxin reductase): IAGP from ClinVar PMID:25741868
- GNAT1 (G protein subunit alpha transducin 1): IAGP PMID:8673138
- GPR179 (G protein-coupled receptor 179): IAGP from ClinVar PMID:22325361
- GRK1 (G protein-coupled receptor kinase 1): IAGP PMID:9020843
- IFT57 (intraflagellar transport 57): IAGP from ClinVar PMID:25741868
- KMT2A (lysine methyltransferase 2A): IAGP from ClinVar
- NRL (neural retina leucine zipper): EXP from CTD PMID:12796249
- NYX (nyctalopin): IAGP from OMIM | susceptibility, IAGP PMID:11062471
- PDE6B (phosphodiesterase 6B): IAGP from ClinVar PMID:18310263
- RDH5 (retinol dehydrogenase 5): IAGP PMID:10617778
- RHO (rhodopsin): IAGP PMID:8358437
- RLBP1 (retinaldehyde binding protein 1): IAGP PMID:11453974
- TRPM1 (transient receptor potential cation channel subfamily M member 1): IAGP from ClinVar PMID:19896113
- TULP1 (TUB like protein 1): IAGP from ClinVar PMID:25342620
- USH2A (usherin): IAGP from ClinVar PMID:10729113; IAGP from ClinVar PMID:20507924
- WDR19 (WD repeat domain 19): IAGP from ClinVar PMID:16199547; IAGP from ClinVar PMID:23683095

Further genes annotated to more specific terms (16):
- ABCA4 (ATP binding cassette subfamily A member 4)
- CABP4 (calcium binding protein 4)
- CACNA1F (calcium voltage-gated channel subunit alpha1 F)
- CEP78 (centrosomal protein 78)
- FLVCR1 (FLVCR choline and heme transporter 1)
- GNB3 (G protein subunit beta 3)
- GRM6 (glutamate metabotropic receptor 6)
- GUCY2D (guanylate cyclase 2D, retinal)
- LRIT3 (leucine rich repeat, Ig-like and transmembrane domains 3)
- NLRP9 (NLR family pyrin domain containing 9)
- RIMS2 (regulating synaptic membrane exocytosis 2)
- RPE65 (retinoid isomerohydrolase RPE65)
- RPGR (retinitis pigmentosa GTPase regulator)
- SAG (S-antigen visual arrestin)
- SLC24A1 (solute carrier family 24 member 1)
- TRPV3 (transient receptor potential cation channel subfamily V member 3)

Identifier: DOID:8499
Synonyms: nyctalopia
Parent terms: is a retinal disease; is a Vision Disorders
Child terms with annotated genes: hereditary night blindness (26)
